Organism: Homo sapiens
Source: Harmonizome dataset Allen Brain Atlas Prenatal Human Brain Tissue Gene Expression Profiles
Set type: tissue
Association: gene-tissue associations by differential expression of gene across tissues
Measurement: gene expression by microarray

High expression (522):
FEZF1, M1AP, CPT1C, ALOX12, SLC7A3, OC90, ADAM29, PRSS30P, ARHGAP36, TNNT1, IGSF1, NPY, OR7G3, CYP19A1, DNM1, LYRM9, AIPL1, SST, CERS3, TBC1D3F, SCN5A, ESR1, GPR62, FAM238C, ASPHD1,
LINC-PINT, PSD, BAIAP3, SOWAHA, RGS13, KLHL30, PTH, CATSPERE, NXPH2, NHERF4, CCL18, TJP3, TLL2, CABLES1, TMEM130, SMIM43, KRT86, ASPRV1, TMEM145, B3GNT1, LINGO3, KLHDC8B, RIPPLY3, LILRA3, GLYATL1,
PDE1B, PEX39, FIS1, VAV1, RRAD, AOC2, CRYGA, WNT6, AHI1, CFAP74, KRT5, MAP3K5, USH1G, LRPAP1, PDK2, CORT, PAGE4, FRMPD1, RGS14, HPCAL4, TINCR, PRSS1, TPD52L1, MAGIX, GPR26,
PLK5, MALL, ACOT12, CALY, HLA-DQB2, OTP, RASAL1, NCMAP, PSMD4, CD300A, OCIAD1, TMC1, KLK5, ADAM21, SLC51A, GPR31, ATP13A2, GNAT1, CYB5D2, GDE1, RTN3, ABHD14A, DENND1C, TMEM205, LINC00029,
ZNF804B, LOC100130285, NIPAL3, LOC644662, MST1L, GTF2IP1, OR13F1, FBXL21P, LAMB3, GABRD, MZT2B, PP12613, ZIM2, GABRE, GALNT16, CFAP47, FBXL16, TSPYL2, CHPF, HTR4, CFD, RHOH, PHLDA3, XCL2, CDH19,
TFR2, MAGEL2, MBOAT7, RCAN3, CRTAM, CFC1, RASEF, TNNI3, QRFPR, DIRAS3, CRYGC, RPRML, IGSF22, PIAS1, TMPRSS6, PRSS3P2, SHISAL2A, ASB2, SGSM2, ECEL1, FER1L6-AS2, MIR7-3HG, MT1A, TLE6, BRINP3,
CASK, RIN1, MEPE, CEACAM4, LOC644135, SULT2B1, NOL4, METTL26, NPB, NR2F2, CHMP1A, GRID1, TENT5A, DUSP28, SPACDR, BLCAP, PNMA5, TNFSF9, TEX29, NECAB2, CYP2A6, PTPRH, CITED1, THY1, C5orf52,
SCGB2A1, CDH22, ATG9B, SHFL, MLLT1, ZCCHC12, C2CD2L, LOC388882, MAST3, PRSS3, CLSTN3, AHCYL1, PAX9, ATP2A2, CYFIP2, DDN, TSLIG3C, RASGRF2, ABHD12B, HSPBP1, FIGN, SLC26A11, B3GAT3, NECTIN1, TMEM59L,
TRO, MGC15885, NSF, TRIM66, PRNP, CLTB, CRELD2, ANO2, TRAPPC2L, BRS3, SCAP, GNA15, MANBAL, FBXL14, IL5RA, ACP5, RD3, OR8D4, TMEM160, ARHGAP26, TSPOAP1, COA3, PLD3, TRIM49, SCN2B,
DHDH, SPINK6, SEZ6L2, C22orf42, RAPGEF3, RGS4, FHAD1, AEN, PRR7, HTR1D, PPARGC1B, KRTAP5-5, LGALS7, HTR5A, LHX8, PWWP2B, PACSIN1, CA11, PSCA, ERAS, CLEC1A, PAXX, GLYATL1P2, HEPACAM2, SPSB2,
MAP1LC3A, COX6B2, NGB, TMEM38A, CDSN, PNPLA6, STAB2, DES, AK8, ETS2, NDUFA11, PPP4R4, PRXL2B, BCO2, VSTM1, EXOC3L4, TSGA10IP, ABHD17C, BHLHE41, ADGRA1, SLC41A3, GPR6, CERT1, OR1G1, POSTN,
XCL1, PLA2G2A, ATP2B4, DHRS2, PTGER1, NAT14, PSME3, SERPINA1, NDN, CAMK2A, NLGN3, MINDY4, DGKE, PSAP, TMEM208, TRHDE, SULT1A4, POLR2L, CACNA1H, GABRA6, CFAP95, TIPE1, HRH1, TMEM139, BIN1,
KCTD17, TMEFF2, DACH2, PLSCR5, KCNK6, DOCK3, SLC39A3, SCARF2, OR2L8, PLA2G4C, TPRG1, FAM86C2P, RERG, PLEKHH2, TRIM48, TMPRSS9, LOC375196, LGALS14, LMLN, ATP6V1F, LPCAT4, NIPAL4, MGAT3, LINC00305, KCNB1,
ABCG5, RNF167, MAMLD1, CYP46A1, CFAP58, CIB4, SLC22A17, CT45A1, CALML3, DEFB124, NTSR2, MESP1, RAB26, SPINT2, PAXIP1-DT, CXCL14, ARRDC2, FBP2, SAG, NEGR1, C11orf97, FXYD7, ATP6V1C1, TAOK2, ABTB3,
UQCC3, NOS1, TRIM17, OR7D2, MIA, CIMIP6, GPR61, SEPTIN8, HLA-DQB1, APOLD1, CDH1, UNQ6494, TAOK3, COLQ, SPHK2, TMEM82, NR2F6, RBFOX3, MEIS3, CCDC198, GDA, NRP2, MADCAM1, LINC00475, WWOX,
MTLN, SUGT1P3, TMEM266, MECOM, CPNE2, PNMA8B, KRT18P65, LOC728470, RITA1, LOC100126784, COL25A1, SMIM29, SDR42E1, RADX, PRLR, ATXN1L, SPOCK3, ECE2, WNT10A, ADAP1, CT45A6, CRYBG2, WSCD2, TMEM190, SLC24A4,
SVOP, ZC3H11D, NSUN5, CRLF1, TRIM51G, INPP5E, SIRPA, TMTC1, CROT, MNX1-AS1, LGALS7B, SLC9A8, SLC35F4, SMOX, HSD11B1L, NDRG4, TXLNB, VSNL1, KCNK13, LMO7DN, DNAH2, GREB1L, RHOXF2, CPAMD8, ITGBL1,
BOLA1, RHBDD2, IGSF8, MAB21L1, SLC12A5, CPNE7, SCN11A, TFPT, NFE2L1, LITATS1, LOC728673, FAM131A, LINC01116, KCNK17, HABP2, ZMAT3, GRIK1, GAL3ST2, THOP1, STK32C, MT1H, BARHL2, PASD1, GSTA1, GRK6,
ACOT4, LONRF3, ARID5B, CLC, ANKRD6, PWWP3B, TYR, KCNH5, HPR, GABRR1, AGBL4, MAD1L1, MYBPC2, MAGEB3, RAD9A, PCDH17, LRRC52, MAN1B1-DT, RHOXF2B, CCL3L1, ALOX12P2, PRSS2, CAMKMT, CNTNAP5, TMEM91,
LOC100129935, EPB41L1, KCNK12, ADAM32, GGT7, HEATR4, CALCR, ANKRD18A, GDI1, TRIM51EP, TLE2, CDHR2, RTP1, PHLDA2, MRTFB, SCN7A, LINC00626, OPRM1, OR2L2, LIN7B, B9D1, SFRP5, CENPVL1, CARTPT, KRT18,
SYTL5, RAB27B, PCDH7, SYT10, CALCA, BEX5, UNC93B1, STOML1, LINC03124, CYP2J2, CDC50A, ADGRF4, MYLK4, CX3CL1, PIP5KL1, MT3, TNFSF11, ARHGAP8, MIGA2, OLIG3, YWHAH, CAMTA1

Low expression (996):
PEAR1, ICAM4, GPR78, LOC441455, MYL4, PARD6G, LRG1, OR10G8, OR2A1, WDR86-AS1, APOBEC3D, TBC1D26, MGC34800, HRC, DOCK2, KRTAP10-7, C19orf67, CSTL1, TAAR2, VCX3A, MIOX, CTRC, SCML2, RAX, CISH,
LINC01144, GMNC, SPINK4, TPT1, PHKA2, AKAP7, GABRP, OPTC, RPS13, CDH5, NANOGP1, NUDT5, ADAMTS7, CLEC4E, FLT4, LOC100132249, TNFRSF8, NEK8, NPC1L1, PKD1, ANKRD53, MISP, AANAT, CDR2L, P2RY4,
SACK1E, VGLL2, CHIT1, HOXD1, LOC393078, LOC284600, FAAP24, RCBTB1, HOXB3, OPRD1, SMIM1, DIO2, RECQL, CSNK1A1P1, MGAT1, P2RY2, TTC24, ZNF770, LCN15, CEBPE, ZNF726, RPS3A, KLF4, CAV2, NTMT2,
HUS1, SLC34A1, NLRP5, CAV3, ADGRD2, MRGPRE, CLEC10A, TNNT3, ERICH1, BLVRA, CPLX3, LINC01002, ZNF600, RPL5, TNFRSF18, KRTAP19-5, IGHG4, ZNF688, CTSS, ANXA2P1, TAS2R40, ITPRIPL1, MROH1, TSLP, MAP3K11,
KRTAP12-4, RIPK4, RXFP3, RPS23, NLRP6, STMP1, C11orf21, RPRD2, MYL2, DOC2GP, LOC284009, OR4D11, BFAR, ZNF107, RS1, HAP1, NYNRIN, SLC4A1, PHF6, HMX2, LOC100130093, HELB, ZNF519, PKDCC, RTP5,
FGF8, F2R, CREB3L4, CYP4Z2P, IGFBP2, PDCL3P4, SYNPO2L, PDX1, OR10H1, FOXC2, RAB20, ATP4B, PRSS53, HEBP2, CHRNB3, ADM, GZMH, DCAF8L2, SELP, FAM107B, MBOAT4, CBLC, CIITA, LMTK2, LOC729088,
ZNF578, GBP7, P2RY10, SOD2, ZNF761, TBX15, TAF8, ALG2, OR7D4, MUC17, CYP7A1, ZNF813, ZNF320, DGKQ, SLC43A1, MAGEA1, TTLL2, TNNT2, LOC401480, ZNF33A, LOC392264, C20orf144, SRSF2, ITIH1, CHRNB1,
SERTAD2, DEFB104A, TRGV5, SRMS, TREML1, C1QTNF8, OR4K2, INTS1, CEBPG, C9orf85, LOC284912, REG1CP, SERPINA11, LGALS12, FGFR1OP2, MUC12, RAB30, LOC100287704, GATA3, MYBPC3, MC3R, GJC1, SRGAP2, GGTLC2, RBM33,
CYP2F1, ANO9, FAM120AOS, RPL11, RNF187, POU2F3, IGSF23, GID4, GAB4, RPS6, PLAC1, PMPCB, OR1I1, ZNF880, AFP, RPL10L, TRIM5, PRR35, WDR62, KCNK5, ZNF137P, LOC100131510, WRN, KPLCE, LINC00663,
STK10, YBEY, GTF3C2, LOC400099, SRRM5, ZNF83, GPR20, LOC729173, RNPEP, HCAR1, DKFZP434A062, ZNF205, ZNF124, KRTAP4-5, CTNND1, SFR1, KLK11, CNPY1, LINC00619, PNPLA5, OR1D2, MYO1B, VPREB1, MAFA, HOXD9,
RPL14, KCNG4, AZU1, FCN1, TMEM184A, CERCAM, PKD2L1, P2RX2, C4orf50, FLJ44635, CASQ2, SLC1A7, SRPK3, DEFB132, NELFA, HES2, RPS25, CCDC42, DNAJC18, CD3D, PRM1, HHLA2, TPSAB1, LSR, DEPDC7,
CYP26C1, GOLGA8J, LOC100272216, GUCA2B, EQTN, ZNF479, GDNF, LOC100128108, KLHL11, LY6G6C, PCYT1A, SPATA12, DTD2, TIMM29, PCSK9, PKD1P1, DPPA5, SERPINE1, RPL23AP7, KRTAP9-2, ZMIZ1, ALX3, TANK, DBX1, CXorf65,
EIF5AL1, FCN3, CSAG3, ADCY4, RPL19, TSLIG3A, WAS, GPSM3, ZNF684, CFL2, KMT2A, IFNA16, OR6C65, TGIF2LX, OASL, NFKBIZ, FGFBP2, FNDC1, KCNA2, ZC3H10, SLC47A2, KCTD5, CBX1, EIF4EBP2, HSD17B3,
PLVAP, FSAF1, PLEKHH1, PPP6C, PDE6H, ZNF733P, APOC3, NPY6RP, DLL1, LRRC37BP1, CNPPD1, KLK7, ADGRF5P2, HLTF, DYNLT1, TUBD1, OR8A1, NLRP1, GIPR, RASSF9, ZNF624, LOC730110, LCN8, NMUR2, RNF139,
IL13, ZNF492, SSX9P, SCGB3A1, SPINK1, RPS8, ARHGAP30, SLC17A3, ADAMTS13, PHF7, MEX3C, MASP2, IL21R, PTPN7, NSMCE4A, KRT16P2, INSM1, FRMD8, MYRF-AS1, OR10A6, UGGT1, NFKB2, DUSP1, GUCY2D, ZNF56P,
KLF2, KRTAP1-4, LOC645752, ZNF552, HSPG2, DNAJB6, TRIM36, NAIF1, TBC1D19, OR10C1, TAS2R39, CYP4F12, MARCO, ACTL7A, PTCH2, CCDC136, LOC554174, CCDC71L, BUB3, ZNF468, ZNF737, AKNAD1, RPL10P1, FLJ13744, KRTAP9-8,
ARL11, ZNF611, NVL, UPK2, DAZAP1, ZNF676, CCT6A2P, TMSB15B, RHPN2P1, GUSBP1, OR2S2, TTLL9, ACER1, BFSP2, KRTAP4-3, NUP188, EIF3F, ITGA11, GGN, OR52N2, CES3, ZNF20, UPK3A, SLC36A2, BEST1,
LY6G6F, ZNF799, RELA, FOXL2, AFF3, GP6, MAPKAPK5, GUSB, KCND1, EIF4B, ZNF296, MSL2, SPATA31G1, CACNA1S, SSX5, FGF4, OR5B21, RPS12, CDH11, SOAT2, SYT2, CD1A, CBX3, KRTAP19-7, CYP2D7,
MIER3, ALPK3, TSKU, FANCB, SPMAP2, LTB, GHRLOS, CCL21, GPR146, BARHL1, KLC1, SNRPB2, ZNF695, ARHGAP27, PAX3, H3C2, COL28A1, CLDN19, ASTL, OR6M1, PLEKHF2, C11orf86, ZNF681, ZNF962P, MAGEA12,
CSRP2, RPS4Y1, RBM3, TNNI2, PAGE1, FOXI3, KRTAP19-4, PTGIR, CSN1S1, SIRPD, CGGBP1, COL4A1, LOC390282, HIPK2, DAPP1, MYL11, BEST3, OR10Q1, SLFN14, ZNF812P, PODN, DEFB118, NEB, MBD6, MLXIP,
HADHA, CCDC9, ARIH2OS, OR8G2P, KRTAP3-2, OPHN1, RPL23AP82, CLCNKA, XKR5, ALDH3A2, ZNF117, LIF, EVX1, DDB2, LOC100129434, ADGRG3, RAB11B, NAIP, ASB10, LRRC30, ST7, EFNA1, SPHK1, RPS4Y2, DCT,
DEFB1, CELA2B, SOX14, LOC644083, CPN1, TAS2R7, LEFTY2, DNAJB3P, CABP4, HNRNPF, ST13P2, PPP1R18, STC2, TPT1P9, ZNF680, ANP32D, ZBTB7A, INSL4, ADAMTS4, LZIC, ARSH, ZNF529, PELO, FGD2, POU2F2,
CKM, MDS2, ZNF22, PROKR1, OFD1, DHH, SRRM1, RPL13AP3, BPNT1, SLC23A3, SPATA1, CAVIN4, AJM1, RTRAF, MUC20, SLC17A9, WDR45, TPT1P4, ABCC1, EIF4G2, ASB18, NFKBID, ARHGAP15, HOXB-AS3, CAPN14,
AKAP8, IL17A, ZNF562, PTPN2, GPR4, MRGPRX4, FZD10-AS1, ZRANB1, C18orf54, COX15, GATAD2A, XIRP1, PTK2, HIVEP3, SCRT1, VASH2, STGC3, VCPIP1, TTC27, SIAH1, RPS20, OR6X1, TBL1XR1, EMP1, ZNF341,
POP1, RPL23A, CPNE9, LOC90246, DNM1P35, NPFFR1, RBM38, OR10G7, TMEM253, MYMK, ESM1, SPATA46, EXOC5, PRR15, ZBTB10, GALNT5, LOC100132304, NUTM1, ZNF732, ZNF730, ABCC11, H3C11, CSHL1, RGL2, KRTAP4-1,
CRYBA2, IRS2, RHOBTB1, VPS26A, RP9, CXCL8, LRIG2, OR5D14, TMCO2, HBBP1, UNC13D, HOXC5, FHIP2A, TNFRSF10C, CDC42EP1, CD93, FOXD3, LBH, PVALB, LMAN1L, APH1A, CERS6, PLA2G2C, CES1, PAX5,
GREM1, ZNF736, OR13H1, PGBD1, LENG9, TPT1P8, ZNF835, ZNF595, TBX10, MED12, MIX23, VTN, ZNF709, CLDN14, RBBP4P1, DHX15, ZSCAN2, DDX52, TPM4, ESD, ZNF141, GRAP2, LRRC45, APOBEC4, OR2G6,
VWA7, RGSL1, LOC100289290, ZCCHC4, FOXI1, ZFP3, ICE2, NPLOC4, CALCOCO1, SEMA7A, PNPLA2, AIRE, LOC388849, SGCA, DMBX1, FAS, SOCS2, MARF1, CXCR1, PDCD7, MAP4K4, PIGW, AVP, APOBEC3H, C20orf181,
BMF, CT62, EPB41L4A-AS2, NUP205, RPS11, CCDC185, MIA2, CCDC192, PCDHB7, SPDYC, SMARCC1, MIR1-1HG, PARL, TTTY6B, KDM5B, TNF, BIN3-IT1, OR7C2, TRPM7, CARHSP1, HERPUD2, CYP3A43, FBXO43, DHX34, OPN1MW,
ATP11B, NFIL3, PDCD1, REN, AAK1, PFKFB3, LINC00442, BEND3P3, PCDHB19P, AVPR1A, FOXA2, LOC100130507, RPL13AP17, TMIGD2, ECT2L, TES, SLC25A51, SERPINB10, ZNF441, MRPL48, MSL3, ZNF549, ZG16, ZNF43, FNDC11,
SMR3A, ZNF85, XKRY, TMEM273, PATL2, RFC4, LARGE2, MED30, CCL17, CASP2, PSMG2, FOXN2, IRAK2, TSNARE1, TTC4, SLC31A2, TLX2, POU4F1, ABTB1, EIF3H, ARID3A, PCBP2, PRDM6, LTB4R, ZNF714,
TTC36, C1orf226, SLC5A5, CXCL1, ZNF66, KRTAP19-2, AMOTL2, LOC100129917, HYMAI, UBE2E3, INTS9, ABL1, CCBE1, FUNDC2, TBC1D28, RPL22, ZNF501, H3Y1, LCE2A, TMEM214, PBRM1, HOMER3, RPL37A, BLTP3B, KRTAP13-2,
ST13P18, STX7, CD226, TAS2R31, SCRT2, PI3, FABP7, OR6K2, ZNF728, KRTAP10-3, RECQL5, ZNF840P, SPN, OR2T27, TENT2, CNBD2, ZNF223, ADORA2A-AS1, PHC1, DCP1A, DENND2D, PTCRA, FAM225A, MGAT4D, SLC29A2,
PRAMEF12, MYEOV, FLVCR2, SH2D6, TPT1P13, SHISA7, SF3B1, IER3IP1, UBE2J1, ACTRT1, LCN6, PRDM7, ZNF69, CEP70, ZFTA, RALGAPA2, OTOS, CETP, ZNF181, ETV7, ECSCR, H2AB2, ROBO4, RPS21, FUT8-AS1,
SULT1A3, CITED2, HOXB7, CCT6A, TET2, DYSF, ZNF407-AS1, CLDN7, POGLUT2, GUSBP11, PVRIG, PEX10, RPS27A, GRAP, APOL5, ADGRF3, SERPINA4, INSYN2B, FKBP6, FAM13A-AS1, PCDHGB1, TNNI1, OR52W1, MEOX1, ZNF319,
BEST4, FBXO32, KRABD5, HAPSTR1, BCL6B, SPRED3, FOXQ1, GID8, PODXL, OR6W1P, NPAP1, PILRA, ZNF800, SYNGR4, FIGLA, LOC338667, ABCG2, WBP1L, CILP2, ZNF431, CUX2, IGHG2, MBD2, CDK5RAP2, UXT,
OLMALINC, TMEM150A, SEMG1, RPL30, NEDD9, MAGEC1, CHRNA9, ADA, CLSPN, ZNF845, APIP, CHMP1B, ZSWIM9, PDCD11, MOGAT2, RNPC3, SNRPEP4, YIF1B, HHLA1, C1QL3, SUFU, GPHB5, TNRC18, APOC4, H3P6,
MBTD1, SYNE2, MAGEA2, ZBTB46, ARMCX6, MUC2, RUVBL1, NBPF22P, DNAL4, NTN3, NHEJ1, PBX1, CNR1, BLVRB, ZC3H8, HOXC11, PCMTD2, FAM180A, SNAI3, GPR107, MIRLET7BHG, OTUD7B, KCNA10, KIR2DL1, KCNT1,
AGR2, RAB3IL1, ZNF563, LINC00954, KASH5, UBTD2, FSCN2, ENTR1P2, SUMO2, RPL10, S1PR4, SNORD14E, RPL35A, HR, PADI6, UTS2R, FZD4, KLK13, BCL7C, TTLL13, RPL6, CORO1C, ZNF675, HMGB4, ATAD3C,
TAS2R60, TM4SF18, RSRC1, PLEKHG2, UBE2Q2P1, TLK2, LINC01102, ZSCAN9, OPN4, SBK2, DEFB115, GRTP1, IFI35, STAU2, ZNF496, IP6K3, WAPL, IAPP, GZMM, KDM7A, SINHCAF

Gene set: rostral subdivision of medial nucleus
